Organism: Saccharomyces cerevisiae S288C
Source: Saccharomyces Genome Database phenotype annotations

Genes whose perturbation gives this phenotype (54):
- GAS1 (1,3-beta-glucanosyltransferase GAS1): null, homozygous diploid, nitrogen starvation medium (SLAD), cells form clusters of oval-shaped cells rather than colonies with branching chains of elongated cel PMID:15645503
- TPM1 (tropomyosin TPM1): unspecified, homozygous diploid, nitrogen starvation medium (SLAD) PMID:9055077; null, homozygous diploid, nitrogen starvation medium (SLAD), cells form clusters of oval-shaped cells rather than colonies with branching chains of elongated cel PMID:15645503
- SUT1 (Sut1p): overexpression, homozygous diploid, nitrogen starvation medium (SLAD) PMID:23223039
- RHO3 (Rho family GTPase RHO3): null, homozygous diploid, nitrogen starvation medium (SLAD) PMID:23223039
- STE7 (mitogen-activated protein kinase kinase STE7): null, homozygous diploid PMID:8259520
- ASC1 (40S ribosomal protein RACK1 ASC1): null, homozygous diploid, nitrogen starvation medium (SLAD), unable to form any filament-like structures, forming smooth round colonies PMID:17704055
- CHD1 (chromatin-remodeling ATPase CHD1): unspecified, homozygous diploid PMID:10637301
- WHI3 (mRNA-binding protein WHI3): unspecified, homozygous diploid, nitrogen starvation medium (SLAD) PMID:9055077
- MFG1 (Mfg1p): null, homozygous diploid PMID:22984072
- STE11 (mitogen-activated protein kinase kinase kinase STE11): null, homozygous diploid, SLAD medium PMID:9384580; null, homozygous diploid PMID:8259520
- SLA2 (Sla2p): null, homozygous diploid, SLADH (nitrogen starvation medium) | permissive temperature  PMID:9008707
- STE12 (homeodomain family transcription factor STE12): unspecified, homozygous diploid PMID:10637301; null, homozygous diploid PMID:8259520; null, homozygous diploid PMID:22984072
- SPA2 (Spa2p): null, homozygous diploid, nitrogen starvation PMID:9443897
- RPS0A (40S ribosomal protein uS2 RPS0A): unspecified, homozygous diploid, nitrogen starvation medium (SLAD) PMID:9055077
- BNI1 (formin BNI1): unspecified, homozygous diploid, nitrogen starvation medium (SLAD) PMID:9055077; null, homozygous diploid, nitrogen starvation medium (SLAD), cells form clusters of oval-shaped cells rather than colonies with branching chains of elongated cel PMID:15645503
- GLN3 (nitrogen-responsive transcriptional regulator GLN3): null, homozygous diploid, SLAD medium PMID:9482721
- BUD2 (GTPase-activating protein BUD2): null, homozygous diploid, nitrogen starvation medium (SLAD), cells form clusters of oval-shaped cells rather than colonies with branching chains of elongated cel PMID:15645503
- MRP21 (mitochondrial 37S ribosomal protein bS21m MRP21): null, homozygous diploid PMID:10637301
- PLC1 (phosphatidylinositol phospholipase C): null, homozygous diploid, nitrogen starvation medium (SLAD), ragged colony morphology but no filament formation PMID:10514491
- VPS20 (ESCRT-III subunit protein VPS20): null, homozygous diploid PMID:22984072
- CDC39 (CCR4-NOT core subunit CDC39): unspecified, homozygous diploid, nitrogen starvation medium (SLAD) PMID:9055077
- SEC66 (Sec63 complex subunit SEC66): null, homozygous diploid, nitrogen starvation medium (SLAD), cells form clusters of oval-shaped cells rather than colonies with branching chains of elongated cel PMID:15645503
- CAP2 (F-actin-capping protein subunit beta): null, homozygous diploid, nitrogen starvation medium (SLAD), cells form clusters of oval-shaped cells rather than colonies with branching chains of elongated cel PMID:15645503
- ILM1 (Ilm1p): null, homozygous diploid, nitrogen starvation medium (SLAD), cells form clusters of oval-shaped cells rather than colonies with branching chains of elongated cel PMID:15645503
- SRV2 (adenylate cyclase-binding protein): unspecified, homozygous diploid, nitrogen starvation medium (SLAD) PMID:9055077
- PEA2 (Pea2p): null, homozygous diploid, nitrogen starvation medium (SLAD), cells form clusters of oval-shaped cells rather than colonies with branching chains of elongated cel PMID:15645503
- SAC3 (Sac3p): null, homozygous diploid, nitrogen starvation medium (SLAD), complete absence of pseudohyphal upon nitrogen starvation PMID:37958899
- FLO11 (Flo11p): null, homozygous diploid PMID:16618799; null, homozygous diploid PMID:22984072
- SNF1 (AMP-activated serine/threonine-protein kinase catalytic subunit SNF1): null, homozygous diploid PMID:16980405; reduction of function, homozygous diploid PMID:16980405
- MSM1 (methionine--tRNA ligase MSM1): null, homozygous diploid PMID:10637301
- BUD8 (Bud8p): unspecified, homozygous diploid, nitrogen starvation medium (SLAD) PMID:9055077; unspecified, homozygous diploid PMID:10637301
- CDC55 (protein phosphatase 2A regulatory subunit CDC55): unspecified, homozygous diploid, nitrogen starvation medium (SLAD) PMID:9055077
- ECM25 (Ecm25p): null, homozygous diploid, nitrogen starvation medium (SLAD), cells form clusters of oval-shaped cells rather than colonies with branching chains of elongated cel PMID:15645503
- BEM1 (phosphatidylinositol-3-phosphate-binding protein BEM1): null, homozygous diploid PMID:10637301
- SPE1 (ornithine decarboxylase SPE1): null, homozygous diploid PMID:22984072
- DFG10 (putative polyprenol reductase): unspecified, homozygous diploid, nitrogen starvation medium (SLAD) PMID:9055077
- UBA4 (Uba4p): null, homozygous diploid, SLAD medium (synthetic low ammonium sulfate with dextrose) PMID:22043304
- YOR300W: null, homozygous diploid, nitrogen starvation medium (SLAD), cells form clusters of oval-shaped cells rather than colonies with branching chains of elongated cel PMID:15645503
- BEM4 (Bem4p): null, homozygous diploid PMID:10637301
- URE2 (glutathione peroxidase): null, homozygous diploid, SLAD medium PMID:9482721
- RIM101 (alkaline-responsive transcriptional regulator RIM101): null, homozygous diploid PMID:22984072
- FLO8 (pseudo): null, homozygous diploid, with single copy FLO8 introduced back in S288C PMID:8913742; null, homozygous diploid PMID:8913742; null, homozygous diploid PMID:22984072
- STE20 (mitogen-activated protein kinase kinase kinase kinase STE20): null, homozygous diploid PMID:8259520; null, homozygous diploid, nitrogen starvation medium (SLAD), complete absence of pseudohyphal upon nitrogen starvation PMID:37958899; reduction of function, homozygous diploid, nitrogen starvation medium (SLAD), complete absence of pseudohyphal upon nitrogen starvation PMID:37958899
- YGR122W (uncharacterized protein): null, homozygous diploid PMID:22984072
- RAS2 (Ras family GTPase RAS2): null, homozygous diploid PMID:22984072
- HMT1 (protein-arginine omega-N methyltransferase HMT1): null, homozygous diploid, nitrogen starvation medium (SLAD), complete absence of pseudohyphal upon nitrogen starvation PMID:37958899
- CDC33 (translation initiation factor eIF4E): conditional, homozygous diploid, nitrogen limiting medium (SLAD50) | permissive temperature (, complete loss of pseudohyphal growth; similar results with ts4-2 (G179D, E73K) and ts4-3 (G179D, E10 PMID:23226381
- TEC1 (Tec1p): null, homozygous diploid PMID:22984072
- PUN1 (Pun1p): null, homozygous diploid PMID:20228058
- NPR1 (serine/threonine protein kinase NPR1): null, homozygous diploid, SLAD medium PMID:9482721
- MIT1 (Mit1p): null, homozygous diploid PMID:22984072
- MEP2 (ammonium permease MEP2): null, homozygous diploid, SLAD medium PMID:9482721; null, homozygous diploid, SLALD medium (50 uM ammonium sulfate, 0.05% glucose) PMID:18622617; null, homozygous diploid PMID:20228058
- DFG5 (putative mannan endo-1,6-alpha-mannosidase): unspecified, homozygous diploid, nitrogen starvation medium (SLAD) PMID:9055077
- TPK2 (cAMP-dependent protein kinase catalytic subunit TPK2): null, homozygous diploid, low-nitrogen medium PMID:9811878; null, homozygous diploid PMID:22984072

Further genes annotated to more specific terms (1):
ENA1

Phenotype: pseudohyphal growth: absent
Growth in a pattern that occurs in conditions of nitrogen limitation and abundant fermentable carbon source. Cells become elongated, switch to a unipolar budding pattern, remain physically attached to each other, and invade the growth substrate.
Child terms with annotated genes: pseudohyphal growth: absent (sodium chloride) (1)
